pulmonary fibrosis
Mus musculus (genes given as human orthologs), Harmonizome dataset MPO Gene-Phenotype Associations

Link: http://www.informatics.jax.org/searches/Phat.cgi?id=MP:0006050
Set type: phenotype
Association: gene-phenotype associations from phenotyping studies of knockout mice
Measurement: association by various assays depending on phenotype

Genes (32):
ACKR3, CAV1, CFTR, CISH, COX4I2, CPB2, CTSK, CXCR3, CYSLTR2, DKC1, EGR1, ENTPD1, HCK, ID1, IL13, LYST, NFE2L2, PLAT, PLAU, PLG, PSEN2, PTGS2, RELB, RGS16, RXFP1,
SFTPD, SPTA1, THY1, TOMM5, TP53, TWSG1, WWTR1
